Cell type: S1 proximal cell, Kidney
Species: Mus musculus
Database: CellMarker 2.0
Papers: Representation and relative abundance of cell-type selective markers in whole-kidney RNA-Seq data. Kidney international 2019 (PMID 30826016)
Tissue: Kidney
Condition: normal

Marker genes (3):
- Apoe (apolipoprotein E): experiment (PMID 30826016)
- Nme4 (NME/NM23 nucleoside diphosphate kinase 4): experiment (PMID 30826016)
- Slc5a2 (solute carrier family 5 (sodium/glucose cotransporter), member 2): experiment (PMID 30826016)
